# regulation of skeletal muscle acetylcholine-gated channel clustering

Organism: Sus scrofa
Source: Gene Ontology annotations
Aspect: biological process
Evidence codes: IEA electronic annotation

Any process that modulates the frequency, rate or extent of skeletal muscle acetylcholine-gated channel clustering.

Genes annotated directly (1):
- FZD9 (frizzled class receptor 9): involved in, IEA

Further genes annotated to more specific terms (4):
LAMA1, MESD, MUSK, LRP4

Identifier: GO:1904393
Synonyms: regulation of skeletal muscle AChR clustering; regulation of skeletal muscle nicotinic acetylcholine receptor clustering
Parent terms: is a regulation of receptor clustering
Regulates: regulates skeletal muscle acetylcholine-gated channel clustering
Child terms with annotated genes: negative regulation of skeletal muscle acetylcholine-gated channel clustering (1); positive regulation of skeletal muscle acetylcholine-gated channel clustering (4)
